Organism: Homo sapiens
Source: Rat Genome Database disease ontology annotations
Evidence codes: EXP inferred from experiment; IAGP association of genotype and phenotype

Genes annotated directly (11):
- NARS2 (asparaginyl-tRNA synthetase 2, mitochondrial): IAGP from ClinVar PMID:25741868
- RARB (retinoic acid receptor beta): IAGP from ClinVar PMID:14973393
- CHD7 (chromodomain helicase DNA binding protein 7): IAGP from ClinVar PMID:16155193
- OTX2 (orthodenticle homeobox 2): IAGP from ClinVar PMID:25741868; IAGP from ClinVar PMID:29178648
- RAX (retina and anterior neural fold homeobox): EXP from CTD PMID:15789424
- BCOR (BCL6 corepressor): IAGP from ClinVar
- ARHGAP35 (Rho GTPase activating protein 35): IAGP from ClinVar PMID:25741868
- STRA6 (signaling receptor and transporter of retinol STRA6): EXP from CTD PMID:17273977; IAGP PMID:17273977
- SOX2 (SRY-box transcription factor 2): EXP from CTD PMID:21532573; IAGP PMID:12612584
- VSX2 (visual system homeobox 2): IAGP from ClinVar PMID:15257456
- RBP4 (retinol binding protein 4): IAGP from ClinVar PMID:25741868

Further genes annotated to more specific terms (5):
- ALDH1A3 (aldehyde dehydrogenase 1 family member A3)
- NAA10 (N-alpha-acetyltransferase 10, NatA catalytic subunit)
- NR6A1 (nuclear receptor subfamily 6 group A member 1)
- SEMA3E (semaphorin 3E)
- WNT7B (Wnt family member 7B)

Disease: Anophthalmia
Congenital absence of the eye or eyes.
Identifier: DOID:9002049
Synonyms: anophthalmias; anophthalmos
Parent terms: is a Eye Abnormalities
Child terms with annotated genes: syndromic microphthalmia 1 (2); syndromic microphthalmia 9 (6)
